Gene set: backward point velocity increased WBPhenotype:0002325
Species: Caenorhabditis elegans
Database: WormEnrichr library Phenotypes WormBase 2018
Set type: genes associated with a phenotype

Genes (132):
acr-19, flp-12, ser-4, npr-11, flp-33, egl-9, acd-2, dop-3, gpa-17, tom-1, acr-21, del-1, snf-2, ser-2, tyra-3, mod-1, snf-7, flp-17, acr-3, dnc-1, snf-11, ocrl-1, gpa-16, trpl-2, pmk-1,
sup-9, flp-6, octr-1, C27H5.10, flp-11, C15C8.6, egl-40, dat-1, unc-118, flp-16, syg-1, ets-10, asic-2, lon-2, ZK1010.t1, acr-2, delm-2, flp-28, delm-1, unc-127, gpa-14, ocr-4, gpa-15, nlp-17, snf-6,
T19C4.t1, acr-10, flp-19, cat-4, nlp-14, C02D4.9, gpa-6, npr-3, egas-3, 21ur-11728, ins-15, 21ur-13027, flp-10, del-9, ser-7, tdc-1, trp-1, apb-1, egas-2, K11G12.9, gpa-8, ins-31, osm-9, nlp-12, npr-1,
egl-2, flp-21, 21ur-14233, gpa-13, ZK1290.18, nlp-15, gpa-4, unc-105, egl-21, tph-1, lov-1, E02H1.1, npr-2, bas-1, daf-5, T19C4.17, nlp-20, egl-36, del-4, gpa-1, W07E11.1, trp-2, snf-10, npr-5, C27H5.9,
eat-16, nlp-18, ins-16, T19C4.19, T19C4.12, lev-8, ins-30, acr-6, trp-4, acr-9, gpa-7, gpa-12, acr-18, basl-1, nlp-2, egl-30, acr-15, ser-1, dop-2, gpa-5, M01A10.7, unc-29, C15C8.8, egl-44, gpa-11,
pdl-1, snf-9, T01B6.1, del-7, snf-4, acr-11, gpa-3
